GO term: positive regulation of regulatory T cell differentiation
Species: Xenopus tropicalis
Database: Gene Ontology annotations
Description: Any process that activates or increases the frequency, rate or extent of differentiation of regulatory T cells.
Identifier: GO:0045591
Synonyms: positive regulation of regulatory T lymphocyte differentiation; positive regulation of regulatory T-cell differentiation; positive regulation of regulatory T-lymphocyte differentiation; positive regulation of suppressor T cell differentiation; positive regulation of suppressor T-cell differentiation; up regulation of regulatory T cell differentiation
Parent terms: is a positive regulation of T cell differentiation; is a regulation of regulatory T cell differentiation
Regulates: positively regulates regulatory T cell differentiation
Child terms with annotated genes: positive regulation of CD4-positive, CD25-positive, alpha-beta regulatory T cell differentiation (1)
Aspect: biological process
Evidence codes: IEA electronic annotation

Genes annotated directly (1):
- ambra1 (autophagy/beclin-1 regulator 1): acts upstream of or within, IEA

Further genes annotated to more specific terms (1):
klhl25
